microRNA set: NONHSAG050957
Species: Homo sapiens
Database: miEAA, NPInter precursor

microRNAs (6):
- hsa-mir-194-2
- hsa-mir-222
- hsa-mir-6766
- hsa-mir-98
- hsa-mir-99a
- hsa-mir-99b
